Gene set: Homologous Recombination Repair
Species: Homo sapiens
Database: Harmonizome dataset Reactome Pathways 2014
Set type: pathway

Genes (17):
- APEX1 (apurinic/apyrimidinic endodeoxyribonuclease 1)
- ATM (ATM serine/threonine kinase)
- BRCA1 (BRCA1 DNA repair associated)
- BRCA2 (BRCA2 DNA repair associated)
- BRIP1 (BRCA1 interacting DNA helicase 1)
- H2AX (H2A.X variant histone)
- LIG1 (DNA ligase 1)
- MDC1 (mediator of DNA damage checkpoint 1)
- MRE11 (MRE11 double strand break repair nuclease)
- NBN (nibrin)
- RAD50 (RAD50 double strand break repair protein)
- RAD51 (RAD51 recombinase)
- RAD52 (RAD52 DNA repair protein)
- RPA1 (replication protein A1)
- RPA2 (replication protein A2)
- RPA3 (replication protein A3)
- TP53BP1 (tumor protein p53 binding protein 1)
